Organism: Homo sapiens
Source: KEA3, STRING.bind library
Content: physical partners from STRING

Interacting proteins (139):
A1BG-AS1, AGT, AKT1, AMER1, APBB1IP, ARAF, ARR3, ARRB1, ARRB2, BAG1, BDNF, BIRC6, BRAF, BRAP, CASK, CCL11, CCL4, CDK10, CHEK2, CNKSR1, CNKSR2, CNKSR3, CSK, CSNK2A1, CSNK2A2,
CSNK2A3, CSNK2B, CXCL12, DIRAS3, DLG5, EDN1, EIF3D, ETS2, F2, FGA, FGB, FGG, FGR, FLOT1, FN1, FRK, FYN, GNB2, GRID2IP, HRAS, HSP90AA1, HSP90AB1, IGDCC3, ILK, IPCEF1,
IQGAP1, ITCH, ITGA2B, ITGB3, ITK, JAK1, JAK2, JAK3, KIF16B, KRAS, KSR1, KSR2, LAMTOR2, LAMTOR3, LAS1L, LNX1, LSP1, MAGI3, MAP2K1, MAP2K2, MAP2K5, MAP2K7, MAP3K7, MAPK1, MAPK11,
MAPK12, MAPK13, MAPK14, MAPK3, MAPK7, MARK3, MSH2, MYC, NCAPG2, NDRG3, NEDD4, NEDD4L, NGF, NRAS, NTF3, NTF4, NTRK1, NTRK2, NTRK3, NUP107, NUP160, PAQR3, PARK7, PATJ, PDZD2,
PEBP1, PHB2, PLK1, PLK3, PPP2CA, PPP2CB, RANBP9, RAP1A, RAP1B, RAP2A, RHEB, RIT1, RIT2, RRAS, RRAS2, SACK1B, SACK1D, SAMD12, SFN, SGK1, SGK2, SGK3, SHOC2, SPRY2, SRC,
STAT1, TLN1, TSC22D3, VCL, VWF, WDR83, WWP1, YES1, YWHAB, YWHAE, YWHAG, YWHAH, YWHAQ, YWHAZ

Kinase: RAF1 (Raf-1 proto-oncogene, serine/threonine kinase)
